microRNA set: NONHSAG054120
Species: Homo sapiens
Database: miEAA, NPInter precursor

microRNAs (2):
- hsa-mir-210
- hsa-mir-421
